Organism: Homo sapiens
Source: ChEA3 tissue library, muscle
Content: genes co-expressed with the factor in samples of this tissue

Co-expressed genes (300):
GABPB2, ZNF546, TCF23, RPS6KA5, SHPRH, RP11-9J18.1, HYKK, ZNF506, MTO1, SLC35E3, ZNF527, ZNF280D, BCAS3, ZNF383, RP11-386I23.1, ZNF891, RP11-551L14.4, HINFP, HCAR1, RP11-111M22.2, ABCC9, NCMAP, CATSPER2, MLANA, DLEU1,
XPNPEP3, MAPKAPK5, LRRC57, AKR1B15, ZNF445, ZNF793, AL354822.1, ZC3H12D, TMEM236, ZNF674, CCL22, RP11-307A17.2, GPLD1, TMEM192, IKZF3, CASP10, GPALPP1, FBXL20, ZFP14, TTC7B, TAF8, MYO15A, LRIG2, SSTR2, AGO3,
SCAI, AP3B2, P2RX5-TAX1BP3, FMO5, ZNF440, CATSPERG, SLC60A2, YWHAQP5, CA5A, GPR155, MPV17L, SPN, ZNF26, SH2D3A, ERVW-1, SLC27A5, ZNF264, ZNF347, UPB1, ZNF713, GOLGA8R, DPH6, SLC14A2, PLEKHD1, LRCH3,
ZNF70, SNX29P2, ZNF493, PDE6A, PSMG4, RP11-124L9.2, PEX26, MCF2L2, CHST12, ZNF814, PXMP4, OR7D2, KLF8, CTCFL, RP1-76C18.1, CAPS, METTL2B, ZNF562, NOPCHAP1, C2orf81, ZNF429, FUT1, KIR3DX1, C4BPB, ZNF791,
ANKLE1, RPAP2, TMC2, ZNF774, PIAS2, MDM4, INPP5B, BCL2L14, ARL17B, CCDC30, POU5F2, FAM221A, OLA1P3, C12orf76, ZNF431, GFI1B, SLC25A16, RP11-58E21.1, FAM47E, PTH2R, TPH2, MBD5, GLB1L3, SPIB, NFX1,
KCNB1, CTD-2554C21.2, C2orf92, SMAD2, ZNF101, RNF125, ZNF780A, RP11-226E21.4, C15orf40, PPP5D1P, PKD1L2, TMEM116, ZNF554, GRM6, ACOT11, SSBP2, MSANTD1, RP11-169L17.3, RP11-231P20.2, AC008072.1, TIGD1, ZNF7, RBM28, AC024560.3, HELB,
ATP9B, CYB5R5, DGKG, THAP6, CSPG4P12, SLFN12L, ICE2, IL12RB1, MTPAP, TSPAN10, ZNF549, BCLAF3, RP1L1, CYP3A5, SZT2, RP11-455G16.1, AC000367.1, C12orf60, CFLAR, NEDD4, SPATA6L, CMSS1, MACROD2, FAM227A, NR5A2,
INO80C, PDE12, LINS1, NPFFR1, PDZD7, PLPP2, HERC2P9, LRRTM4, FAM228B, ZNF37A, ATXN3, CCDC125, ZNF844, ACSF3, RASEF, SFXN2, COL28A1, CARF, CIITA, ABRAXAS1, EFCAB3, ZBTB8B, SLC52A1, RNFT2, ZNF483,
SGK3, ADAM32, KIF6, NIBAN3, RP11-15J10.8, RP11-568K15.1, GSTO2, RP11-10O17.1, CLN3, CYP1A2, ZNF250, CCDC144BP, ZNF471, YIPF4, HOOK3, KLHL6, TPRXL, LCLAT1, MARVELD3, RP11-74M13.4, CTD-2026D20.3, RDH16, PAAF1, GPR82, NANOG,
GK5, ZNF426, FRK, ZNF382, POC1B, ACBD7, WHAMMP2, GOLGA2P5, NRDE2, ZNF169, ADAMTSL3, FBXO15, LY9, F2RL3, TCEANC2, TSLIG3C, HLA-DQA1, LAIR1, PCDHGA8, CAPS2, SCART1, WDR7, WDR93, RP5-1198O20.5, WDR31,
FGF13, GALR1, RP11-536C10.3, TTC34, KIAA1328, ZNF283, RP11-124L9.1, RP11-484L7.2, CLN5, CEACAM22P, LRRC74B, SIGLEC8, USP8, FBXO48, TMEM106B, TEX9, SCAND2P, RP11-454F8.2, DDX50P1, FAM241A, ZNF519, ZBTB37, ITK, ZNF44, CA5B,
AC110926.4, CHP2, CEP43, ANXA13, IDO2, UGT1A1, AL023806.1, SLC37A2, WNT9B, NOL9, ZC3H6, PUS10, ZNF225, CYB5R4, ACSBG1, SPP2, HAP1, MTRFR, N4BP2L2, PROM2, FYB2, ADGRF1, RIC3, FOXL2NB, ACTR3B

Transcription factor: ZBTB25 (zinc finger and BTB domain containing 25)
